# protein transport

Organism: Xenopus tropicalis
Source: Gene Ontology annotations
Aspect: biological process
Further genes annotated only to more specific terms: 322
Evidence codes: IBA biological aspect of ancestor; IEA electronic annotation; ISS sequence or structural similarity

The directed movement of proteins into, out of or within a cell, or between cells, by means of some agent such as a transporter or pore.

Genes annotated directly (3):
- hikeshi (heat shock protein nuclear import factor hikeshi): acts upstream of or within, ISS
- snx30 (sorting nexin family member 30): acts upstream of or within, ISS | involved in, IBA
- snx4 (sorting nexin 4): acts upstream of or within, IEA | involved in, IBA

Genes annotated directly: acts upstream of or within, IEA (58):
snx20 ap2b1 vps28 snx21 tom1 ap2a1 XB5993342 ap2s1 vps37d tsg101 ap4s1 vps35 duoxa1 vps37b scamp1 scamp5 lin7b arl8a sec61a1 ktn1 ap3s2 ap3s1 gdi2 ap4b1 sec62
arl10b cope ap1s2 scamp2 ap1s1 ap3d1 tom1l1 snx18 rrbp1 tom1l2 scamp3 ap1s3 ap1b1 arl8b uevld gdi1 LOC101730580 ap4e1 atg7 gnptab lin7c ist1 scamp5.2 snx33 lin7a
cog2 vps37a cog8 duoxa2 ap2a2 sel1l sec61g snx9

Genes annotated directly: involved in, IBA (9):
- chmp1a (charged multivesicular body protein 1A)
- chmp1b (charged multivesicular body protein 1B)
- chmp2a (charged multivesicular body protein 2A)
- chmp2b (charged multivesicular body protein 2B)
- chmp3 (charged multivesicular body protein 3)
- ramp1 (receptor (G protein-coupled) activity modifying protein 1)
- ramp2 (receptor activity modifying protein 2)
- rufy1 (RUN and FYVE domain containing 1)
- snx7 (sorting nexin 7)

Identifier: GO:0015031
Parent terms: is a transport; is a intracellular protein localization; is a establishment of protein localization
Child terms with annotated genes: intracellular protein transport (305); protein secretion (22); retrograde protein transport, ER to cytosol (6); transferrin transport (2); lipoprotein transport (5); Golgi to plasma membrane protein transport (10); ubiquitin-dependent endocytosis (1); protein transmembrane transport (40); neurotransmitter receptor transport (14)
